GO term: thiosulfate-thiol sulfurtransferase activity
Species: Macaca mulatta
Database: Gene Ontology annotations
Description: Catalysis of the reaction: thiosulfate + 2 glutathione = glutathione disulfide + hydrogen sulfide + sulfite + 2 H+.
Identifier: GO:0050337
Synonyms: thiosulphate-thiol sulphurtransferase activity
Parent terms: is a sulfurtransferase activity
Aspect: molecular function
Evidence codes: IEA electronic annotation

Genes annotated directly (1):
- TSTD1 (thiosulfate sulfurtransferase like domain containing 1): enables, IEA
